# regulation of cellular senescence

Organism: Rattus norvegicus
Source: Gene Ontology annotations
Aspect: biological process
Evidence codes: IEA electronic annotation; ISO sequence orthology; ISS sequence or structural similarity

Any process that modulates the frequency, rate or extent of cellular senescence.

Genes annotated directly (5):
- Pnpt1 (polyribonucleotide nucleotidyltransferase 1): involved in, IEA; ISO
- Rsl1d1 (ribosomal L1 domain containing 1): involved in, ISO
- Bmal1 (basic helix-loop-helix ARNT like 1): involved in, ISS; ISO
- Nuak1 (NUAK family kinase 1): involved in, IEA; ISO
- Nek4 (NIMA-related kinase 4): involved in, ISO

Genes annotated directly: acts upstream of or within, ISO (8):
- Abl1 (ABL proto-oncogene 1, non-receptor tyrosine kinase)
- Bmpr1a (bone morphogenetic protein receptor type 1A)
- Icmt (isoprenylcysteine carboxyl methyltransferase)
- Suv39h1 (SUV39H1 histone lysine methyltransferase)
- Tp53 (tumor protein p53)
- Vash1 (vasohibin 1)
- Zfp277 (zinc finger protein 277)
- Zmpste24 (zinc metallopeptidase STE24)

Further genes annotated to more specific terms (44):
Rbl1 Tert Mif Mir217 Eef1e1 Fbxo5 Arg2 Tbx2 Plk2 Nampt Prkdc Bcl6 Ccn1 Pawr Terc Cgas Cdk6 Stk11 Mir20b Ilk Mtor Tp63 Morc3 Abi3 Hmga2
Zkscan3 RT1-M3-1 Sirt1 Twist1 Fzr1 Kras Sirt6 Terf2 Ybx1 Ypel3 Wnt1 Gch1 Akt3 Ang Mir34a Mir22 B2m Pten Slc6a6

Identifier: GO:2000772
Parent terms: is a regulation of cellular process
Regulates: regulates cellular senescence
Child terms with annotated genes: negative regulation of cellular senescence (27); positive regulation of cellular senescence (20)
